Organism: Nakaseomyces glabratus CBS 138
Source: Gene Ontology annotations
Aspect: biological process
Evidence codes: IMP mutant phenotype

Genes annotated directly (2):
- PHO4 (phosphate-sensing transcription factor PHO4): acts upstream of or within, IMP PMID:19332882
- PHO81 (Pho81p): acts upstream of or within, IMP PMID:19332882

GO term: positive regulation of phosphatase activity
Any process that increases the rate or frequency of phosphatase activity. Phosphatases catalyze the hydrolysis of phosphoric monoesters, releasing inorganic phosphate.
Identifier: GO:0010922
Parent terms: is a regulation of phosphatase activity; is a positive regulation of dephosphorylation; is a positive regulation of hydrolase activity
